microRNA set: thyroid hormone generation (GO:0006590)
Species: Mus musculus
Database: miEAA, GO Annotations indirect mature

microRNAs (23):
- mmu-miR-362-3p
- mmu-miR-181a-5p
- mmu-miR-297b-3p
- mmu-miR-297a-5p
- mmu-miR-329-3p
- mmu-miR-466f-3p
- mmu-miR-466e-3p
- mmu-miR-466d-3p
- mmu-miR-466p-3p
- mmu-let-7b-5p
- mmu-miR-1b-5p
- mmu-miR-30e-5p
- mmu-miR-17-5p
- mmu-miR-466o-3p
- mmu-miR-466i-3p
- mmu-miR-466a-3p
- mmu-miR-466c-3p
- mmu-miR-26a-5p
- mmu-miR-466m-3p
- mmu-miR-467g
- mmu-miR-574-5p
- mmu-miR-146a-5p
- mmu-miR-466b-3p
